Organism: Mus musculus
Source: RegNetwork

Targets (292):
Gnai2 Cbx5 Qrich1 Lmo1 Stk35 Zc2hc1c Nlrx1 Dennd5a 4930483J18Rik Kcnip1 Atxn1l Nags Lce1m Adar Stat3 Gpr61 Mettl25b Dock10 Bax Bckdk Trpt1 Dag1 Zhx3 Plk3 Kit
Ccdc117 Atg2a AA960436 Arpp21 Sptbn1 Cbx6 Mapkbp1 Icmt Ngly1 Larp7 Trerf1 Igf1 Tanc2 Rbms3 Mon1a Tspyl2 Abr Ccl21a Sack1f Dpp8 Sorbs3 Snta1 Snx17 Hoxd3 Adam19
Far2 Dbc1 Adissp Zbtb7a Zfhx4 Chst4 Chtf8 Igf2 Cstf1 Klc1 Marchf5 Fcrl1 AI846148 Shank3 Hspb6 Bap1 Tmem115 Papola Tmub2 Lbh Pdgfra Tex14 Ppp5c Thop1 Mrpl33
Jmjd4 Khdrbs2 Eftud2 Nav1 Arnt Egln1 Cgn Shisa7 Tbr1 Galnt18 Cox6a1 4933409K07Rik Snn Pdpk1 Zbtb4 Fcsk Cxcl12 Chd9 Bacc1 Prok1 Stx4a Lrch4 Sap130 Scarf2 Slc30a6
Gclm Naga Unc119 Chpf Bcl11a Arhgef9 Scrn1 H13 Ccl4 Lyg1 Arel1 Rfx1 Stau2 Ust Arl4c Marchf10 Atp2b4 Rasgef1c Gtf2ird1 Ppp1r3f Spatc1l Nrsn1 Phc2 Hoxb8 Cxcl17
Dennd6b Pcnx3 Fnta Zmat3 Cbx8 Onecut2 Scube2 Dhcr24 Rnf38 Plxnb2 Akip1 Tob1 Vsig4 Ttbk1 Msl1 Tmem254 Mbd6 Rras Adcy6 Ldb2 Eif4ebp3 Dagla BC048403 Crct1 Larp1b
Mylk2 Shank2 Rgs4 Grk2 Ankrd54 Trpc3 Lrfn4 Mitf Nmb Ywhae Phex Mybphl Hacd1 Pbx1 Racgap1 Tmem147os Pitpnm2 Fezf2 Urm1 Slc39a6 Tmem201 Arid2 Wnk2 Supt6 Homer3
Csf1r Celf2 Gga1 Wasf3 Grn Wdr73 Fastk Gnb2 Flot1 Rhoc Acrbp Ndrg2 Mecp2 Prr15 Birc5 Itsn1 Atxn7l3 Sox6 Bcl11b Runx1 Serinc2 Pou3f1 Plekha3 Tacc1 Ahsa1
Zbtb7b Fam124b Sema4c Gpa33 Dvl2 Col11a2 Cep164 Atp2a2 Grin1 Wdr45 Kif1c Ppard AI118078 Dnah11 Smr2 Celsr2 Hck Amer1 Gucd1 Armc12 Rad54l2 Amot Ptp4a2 Psg22 Icam5
Slc25a11 Mmp24 Gck Tbc1d24 Vpreb3 Gm6498 Tafa3 2310022A10Rik Arfgap2 Syn1 Gsdmd Tmem216 Snph Card10 Hsph1 Ihh Ndel1 Cnnm1 Plekhg5 Cps1 Barx1 Pcp2 Kif21b Tmem150a Ppme1
Ebf4 Ndst2 Lrrtm2 St3gal4 Sertad3 Zfp335 Abhd4 Ccl21c Fads1 Pex11b Eefsec Ubap2l Dnah10 Cmtm5 Scn1b Ass1 Fndc4 Mag Myt1l Wdr44 Fblim1 Cdip1 Etnk2 Septin3 Kng1
Galk2 Taf15 Dlgap4 Zc3h7b Lrp4 Fxyd7 Ankrd40 Srsf2 Calb2 Coq9 Ppp2r2a Ube2v1 Fyn Zfr2 Hif1an Vps37d Psg19

Regulator: mmu-miR-764-3p
